GO term: pantetheine kinase activity
Species: Escherichia coli K-12
Database: Gene Ontology annotations
Description: Catalysis of the reaction: ATP + pantetheine = ADP + pantetheine 4'-phosphate.
Identifier: GO:0050165
Parent terms: is a kinase activity; is a phosphotransferase activity, alcohol group as acceptor
Aspect: molecular function
Evidence codes: IDA direct assay

Genes annotated directly (1):
- coaA (pantothenate kinase): enables, IDA PMID:16357994
